microRNA set: Mitophagy
Species: Homo sapiens
Database: miEAA, miRPathDB Reactome mature

microRNAs (15):
- hsa-miR-106a-5p
- hsa-miR-106b-5p
- hsa-miR-130a-3p
- hsa-miR-17-5p
- hsa-miR-193a-5p
- hsa-miR-20a-5p
- hsa-miR-301a-3p
- hsa-miR-301b-3p
- hsa-miR-3666
- hsa-miR-4295
- hsa-miR-454-3p
- hsa-miR-615-3p
- hsa-miR-653-5p
- hsa-miR-6716-5p
- hsa-miR-6730-5p
